paranode region of axon
Bos taurus, Gene Ontology annotations

An axon part that is located adjacent to the nodes of Ranvier and surrounded by lateral loop portions of myelin sheath.

Identifier: GO:0033270
Synonyms: paranode
Parent terms: is a cellular anatomical structure; part of main axon
Aspect: cellular component
Evidence codes: IBA biological aspect of ancestor; IEA electronic annotation

Genes annotated directly (5):
- CNTNAP1 (contactin associated protein 1): located in, IEA
- ERMN (ermin): is active in, IBA | located in, IEA
- MAG (myelin associated glycoprotein): located in, IEA
- NCMAP (non-compact myelin associated protein): is active in, IBA | located in, IEA
- SPTBN4 (spectrin beta, non-erythrocytic 4): located in, IEA
